TG(22:0/18:3(9Z,12Z,15Z)/18:3(9Z,12Z,15Z))
Homo sapiens, Harmonizome dataset HMDB Metabolites of Enzymes

Link: http://www.hmdb.ca/metabolites/HMDB46849
Set type: metabolite
Association: protein-metabolite associations by manual literature curation
Measurement: association by literature curation

Genes (34):
- PNPLA4 (patatin like domain 4, phospholipase and triacylglycerol lipase)
- CETP (cholesteryl ester transfer protein)
- SLC27A1 (solute carrier family 27 member 1)
- MGLL (monoglyceride lipase)
- CPT1B (carnitine palmitoyltransferase 1B)
- APOC3 (apolipoprotein C3)
- DGAT2 (diacylglycerol O-acyltransferase 2)
- CEL (carboxyl ester lipase)
- DGAT1 (diacylglycerol O-acyltransferase 1)
- PNLIPRP1 (pancreatic lipase related protein 1)
- MOGAT2 (monoacylglycerol O-acyltransferase 2)
- PNLIP (pancreatic lipase)
- CPT1A (carnitine palmitoyltransferase 1A)
- MOGAT3 (monoacylglycerol O-acyltransferase 3)
- APOB (apolipoprotein B)
- LIPE (lipase E, hormone sensitive type)
- PNLIPRP2 (pancreatic lipase related protein 2 (gene/pseudogene))
- APOE (apolipoprotein E)
- MOGAT1 (monoacylglycerol O-acyltransferase 1)
- APOA5 (apolipoprotein A5)
- PNPLA3 (patatin like domain 3, 1-acylglycerol-3-phosphate O-acyltransferase)
- CPT2 (carnitine palmitoyltransferase 2)
- LIPA (lipase A, lysosomal acid type)
- MTTP (microsomal triglyceride transfer protein)
- CD36 (CD36 molecule (CD36 blood group))
- CES1 (carboxylesterase 1)
- LIPG (lipase G, endothelial type)
- PLB1 (phospholipase B1)
- APOA4 (apolipoprotein A4)
- LPL (lipoprotein lipase)
- APOA1 (apolipoprotein A1)
- LIPF (lipase F, gastric type)
- P4HB (prolyl 4-hydroxylase subunit beta)
- LIPC (lipase C, hepatic type)
